Organism: Mus musculus
Source: miEAA, GO Annotations indirect mature

microRNAs (26):
mmu-miR-1a-3p, mmu-miR-212-5p, mmu-miR-883a-5p, mmu-miR-22-3p, mmu-miR-340-5p, mmu-miR-377-3p, mmu-miR-344d-3p, mmu-miR-466q, mmu-miR-410-3p, mmu-miR-362-3p, mmu-miR-16-5p, mmu-miR-24-3p, mmu-miR-590-3p, mmu-miR-874-3p, mmu-miR-344e-3p, mmu-miR-136-5p, mmu-miR-1843b-5p, mmu-miR-369-3p, mmu-miR-15a-5p, mmu-miR-223-3p, mmu-miR-3473c, mmu-miR-374b-5p, mmu-miR-297a-5p, mmu-miR-432, mmu-miR-7b-5p,
mmu-miR-329-3p

microRNA set: 7SK snRNA binding (GO:0097322)
